Disease: VACTERL association
Species: Rattus norvegicus
Database: Alliance of Genome Resources disease annotations
Description: A syndrome that is characterized by the presence of at least three of the following: vertebral defects, anal atresia, cardiac defects, tracheo-esophageal fistula, renal anomalies, and limb abnormalities.
Identifier: DOID:14679
Synonyms: VACTEL association; VACTERL/VATER association; VACTERL Syndrome; VATER Association; Vertebral Anal Tracheoesophageal Esophageal Radial anomalies; vertebral defects, anal atresia, tracheoesophageal fistula with esophageal atresia, and radial dysplasia
Parent terms: is a imperforate anus; is a congenital heart disease; is a syndrome; is a Congenital Limb Deformities; is a Tracheoesophageal Fistula
Child terms with annotated genes: X-linked VACTERL association (1)
Evidence codes: IEA electronic annotation; IEP expression pattern

Associated genes (9):
- Cplane2 (ciliogenesis and planar polarity effector complex subunit 2): implicated via orthology, IEA based on Cplane2 (Mmu)
- Dync2h1 (dynein cytoplasmic 2 heavy chain 1): implicated via orthology, IEA based on Dync2h1 (Mmu)
- Fn1 (fibronectin 1): marker, IEP PMID:14986037
- Ift172 (intraflagellar transport 172): implicated via orthology, IEA based on Ift172 (Mmu)
- LOC120103024 (ciliogenesis and planar polarity effector 2-like): implicated via orthology, IEA based on Cplane2 (Mmu)
- Pcsk5 (proprotein convertase subtilisin/kexin type 5): implicated via orthology, IEA based on Pcsk5 (Mmu)
- Qsox1 (quiescin sulfhydryl oxidase 1): implicated via orthology, IEA based on Qsox1 (Mmu)
- Shh (sonic hedgehog signaling molecule): marker, IEP PMID:12632369
- Tbc1d32 (TBC1 domain family, member 32): implicated via orthology, IEA based on Tbc1d32 (Mmu)

Further genes annotated to more specific terms (1):
Zic3
